HOXB1 (homeobox B1)
Homo sapiens, ChEA3 tissue library, other lower GI

Content: genes co-expressed with the factor in samples of this tissue

Co-expressed genes (300):
HMGB1P29, TRIM75, MTND4P29, EXOC5P1, GAPDHP28, RP11-460N20.4, MTND1P22, RPS18P1, RP11-609L3.1, OR7A17, MTND6P22, PSMD8P1, DDX11L5, FREY1, SUPT20HL1, OR5G3, RP11-758N13.3, TVP23CP1, LA16C-306E5.1, SLC35G6, AC015688.3, SCGB1D1, RP11-318A15.7, RPL7P23, KRT8P37,
CTD-2515H24.1, GAPDHP58, GUCY2D, SSC4D, RPL5P35, RP11-133K1.1, RP11-90O23.1, RP11-1217F2.1, AC254788.1, USP9YP4, BRAFP1, MUC20P1, AL645728.1, GALP, MORF4, TUBB4BP2, MAFIP, DPY19L2P3, ADAM1A, UBQLNL, MTND6P4, RP11-587D21.1, MESP1, RP11-701I24.1, HMGN1P24,
KRT12, PPIAP6, RNF126P1, ACTBP11, CHIAP2, PPAN-P2RY11, POLRMTP1, USP29, MKRN2OS, MTCO1P2, GAPDHP66, GAPDHP74, HSP90AB7P, LL0XNC01-131B10.2, MAPK11, POM121B, GTSF1, FTH1P4, POU3F3, EIF3EP2, LTC4S, RP11-467H10.1, KCNT1, DDX11L9, GTF2IP23,
SERPINE3, SCGB1D4, RPL34P6, MTCO3P21, RP11-504G3.4, RP4-559A3.7, MUC7, RP11-63K6.1, CRB3, TRIML2, KRT86, AC005336.5, RPS23P6, HSPA1L, CEMP1, VRTN, RP11-428P16.2, TMIGD2, MT1B, KRT8P45, C5orf58, AC005086.2, RD3, GPR132, AC004386.4,
RASGEF1A, DEPDC4, CTD-2313D3.1, AC145212.2, LRRC26, SYNGR3, EGR4, AC010412.1, AC022405.1, SCGB2A1, MTCO1P14, RP13-104F24.3, ASIC3, RP11-277B15.1, CFL1P2, ATP6V0A4, TMSB4XP2, EIF1AXP1, NRN1, KRT8P39, FETUB, IL10, CHADL, RP11-628J14.1, CH507-9B2.1,
RP11-193H5.8, CASQ1, IGHVII-28-2, FOXP3, LGALS7B, RP11-578F21.3, RP11-104G3.7, XXCOS-LUCA11.5, RP11-889L3.1, FAM180B, RP11-288E14.2, HAPLN3, AL356289.1, UQCC6, CCDC110, CNN2P1, ZBTB3, SPINT3, GPR143, RP3-334F4.2, GAPDHP38, MTND2P12, RECQL5, GRIN1, SH3TC2,
TMEM221, GZMM, RP11-62J1.3, MCTS2, IGSF22, RP11-87C12.2, BCRP7, RP11-471B18.1, HMGN1P10, AP000925.2, GNRH1, TRAPPC2B, KRT8P1, RFTN1P1, PTCHD4, FRAT1, EEF1A1P25, RP11-444E17.6, MYOC, DUSP4, TBP, MARCHF3, SLC16A13, SPHK1, MTND4LP30,
RP11-352E6.2, RPL7P32, CIMIP6, TLE6, ZNF296, HSPB9, PEX5L, RHEBL1, PRB3, SKAP1, HMGB1P24, EXTL1, TMEM187, A2ML1, OR2A7, AL358852.1, IL12RB1, C1orf50, MDS2, MTRNR2L5, RPS4XP13, PMCHL1, ZNF683, RXRG, KRT8P18,
THAP10, GAL, CATSPERH, ZNF969P, NRGN, GPR68, ZNF20, MINAR2, ARHGEF5, DRD4, SLC43A1, MTND5P16, SLC25A10, SRD5A2, RNF135, ZNF750, LENG9, CLDN22, FBXL16, HOMEZ, AC013262.1, CTAGE15, MKRN5P, CBR3, CROCCP4,
METTL8, SLC25A38, TOP6BL, INHA, CAMK2B, SRCIN1, MT1E, RP11-483G21.3, PRSS27, MTATP6P2, AC009967.3, CCT6A2P, CR1L, MPP4, FHIT, CYP2R1, FITM2, RNASET2, FOXH1, TAF10, ANKRD2, DUOXA1, CHST4, RP11-848P1.9, UNGP1,
MMP13, RP11-49C9.2, H2BC8, ZNF578, MICAL2, MT1X, CAMP, CALN1, FXYD4, BATF, ALDH3B2, AC010646.3, ZSWIM4, PRR27, SCGB1D2, IFI27L1, ZSCAN16, UNC93B1, TM7SF2, RBPMS2, GAGE1, CTC-543D15.1, OR7C1, CATSPERD, CTD-2583A14.10,
CST7, ELMO3, MTRNR2L7, RP11-372E1.1, CARMIL2, NPHP4, TLR6, DYNC1I1, C2orf15, RP11-493E3.1, CACNA1B, FIBCD1, PANX2, TMED3, RP11-613M10.9, LIN7B, POLR2J4, SDHAP3, SP5, FAAH2, NOCT, PLEKHG7, SAXO1, KLF15, RP13-213K19.1
